Gene set: HIST1H1T
Species: Homo sapiens
Database: Enrichr library BioPlex 2017
Set type: proteins that physically interact with the named protein or belong to its complex
Resource: http://bioplex.hms.harvard.edu/

Genes (81):
BHLHA15 BRIX1 BUD13 CCDC137 CHERP CMSS1 DDX10 DDX21 DDX27 DDX52 DDX54 DDX56 DHX57 DHX8 DKC1 ELAVL2 FARS2 FGF8 GNL2 GPATCH11 GTPBP4 H1-4 H2AC21 H2AX H2BC1
KRI1 KRR1 MECP2 MOV10 MPHOSPH10 NAT10 NGDN NKAP NOC4L NOL12 NPDC1 PRDM10 PRP4K PUM3 PURB RBM19 RPF2 RPL10A RPL26L1 RPL30 RPL36AL RPS10 RPS15 RPS3 RPS3A
RPS5 RRP12 RRP8 RRS1 RSBN1 SCAF1 SPOUT1 SREK1 SRRM1 SRSF12 TOE1 TPM2 TTF1 TUBA8 U2SURP UPF1 UTP23 WDR46 YBX2 YTHDC1 ZC3H8 ZC3HAV1 ZCCHC17 ZCCHC7 ZCCHC9
ZCRB1 ZNF668 ZNF71 ZNF724 ZNF771 ZNF92
